Relations of Homo sapiens RPP25 in curated interaction databases, through Pathway Commons

RPP25 interacts with ABI2 (IntAct/BioGRID) [PMID 32296183]; ABT1 (BioGRID) [PMID 33961781]; AKAP1 (IntAct/BioGRID) [PMID 28514442]; AKR7L (BioGRID) [PMID 33961781]; BACH2 (IntAct/BioGRID) [PMID 32296183]; BANP (IntAct/BioGRID) [PMID 32296183]; C18orf21 (IntAct/BioGRID) [PMID 26186194, 28514442, 33961781]; DDI1 (IntAct/BioGRID) [PMID 32296183]; DDRGK1 (BioGRID) [PMID 32807901]; DNAJB6 (IntAct) [PMID 32814053]; DR1 (IntAct) [PMID 32814053]; ENSA (IntAct/BioGRID) [PMID 28514442]; FUS (IntAct) [PMID 32814053]; GNL2 (BioGRID) [PMID 33961781]; GTF2B (IntAct) [PMID 32814053]; GTF3C3 (IntAct) [PMID 32814053]; HOMEZ (BioGRID) [PMID 32296183]; IFI6 (BioGRID) [PMID 33961781]; KLHL22 (BioGRID) [PMID 33961781]; KRT15 (IntAct/BioGRID) [PMID 32296183]; LARP7 (BioGRID) [PMID 22863883, 29845934]; LDOC1 (IntAct/BioGRID) [PMID 32296183]; LRRC73 (IntAct/BioGRID) [PMID 32296183]; LRRK2 (IntAct) [PMID 32814053]; MDK (IntAct/BioGRID) [PMID 28514442, 33961781].
RPP25 interacts with MEPCE (BioGRID) [PMID 29845934]; MOB3C (BioGRID) [PMID 37536630]; MOCS2 (BioGRID) [PMID 33961781]; MTA2 (BioGRID) [PMID 22863883]; MYC (BioGRID) [PMID 35013218]; MYCN (BioGRID) [PMID 35013218]; NEPRO (IntAct/BioGRID) [PMID 26186194, 28514442, 33961781]; NPM1 (IntAct/BioGRID) [PMID 26186194, 28514442, 33961781]; NPM3 (BioGRID) [PMID 33961781]; OPTN (IntAct) [PMID 32814053]; PDCD11 (BioGRID) [PMID 33961781]; PDLIM7 (IntAct/BioGRID) [PMID 32296183]; PEBP1 (BioGRID) [PMID 31536960]; PICK1 (IntAct/BioGRID) [PMID 32296183]; PNMA1 (IntAct/BioGRID) [PMID 32296183]; POP1 (BIND/IntAct/BioGRID/HPRD) [PMID 15096576, 26186194, 28514442, 30454648, 33961781, 35831314]; POP4 (BIND/IntAct/BioGRID/HPRD) [PMID 15096576, 26186194, 28514442, 30454648, 33961781, 35831314]; POP5 (IntAct/BioGRID/HPRD) [PMID 15096576, 26186194, 28514442, 30454648, 33961781]; POP7 (BIND/IntAct/BioGRID/HPRD) [PMID 15096576, 26186194, 28514442, 30454648, 32296183, 33961781]; PSME3IP1 (BioGRID) [PMID 33961781]; RABL2A (IntAct/BioGRID) [PMID 26186194, 28514442, 33961781]; RARA (BioGRID) [PMID 26186194, 28514442, 33961781]; RBM4 (IntAct/BioGRID) [PMID 28514442, 33961781]; RBM4B (IntAct/BioGRID) [PMID 26186194, 28514442, 33961781]; RBPMS (IntAct/BioGRID) [PMID 32296183].
RPP25 interacts with RPP14 (IntAct/BioGRID/HPRD) [PMID 15096576, 26186194, 28514442, 30454648, 33961781]; RPP21 (IntAct/BioGRID) [PMID 28514442, 30454648, 33961781]; RPP30 (IntAct/BioGRID) [PMID 26186194, 28514442, 30454648, 33961781, 35831314]; RPP38 (IntAct/BioGRID/HPRD) [PMID 15096576, 26186194, 28514442, 30454648, 33961781, 35831314]; RPP40 (IntAct/BioGRID) [PMID 22863883, 26186194, 28514442, 30454648, 33961781, 35831314]; SAT1 (IntAct/BioGRID) [PMID 32296183]; SF3B4 (IntAct/BioGRID) [PMID 32296183]; SOD1 (IntAct) [PMID 32814053]; SRSF3 (BioGRID) [PMID 33961781]; STAT1 (BioGRID) [PMID 35831314]; TARDBP (BioGRID) [PMID 35831314]; TCEAL7 (BioGRID) [PMID 33961781]; TERF2IP (IntAct/BioGRID) [PMID 21044950]; UFL1 (BioGRID) [PMID 32807901]; USP13 (IntAct/BioGRID) [PMID 26186194, 28514442, 33961781]; ZNF438 (IntAct/BioGRID) [PMID 32296183].
RPP25 is in a complex with POP1 (IntAct/CORUM) [PMID 14681455, 15096576, 16723659, 30454648, 33571640, 34638646]; POP4 (IntAct/CORUM) [PMID 14681455, 15096576, 16723659, 30454648, 33571640, 34638646]; POP5 (IntAct/CORUM) [PMID 14681455, 15096576, 16723659, 30454648, 33571640, 34638646]; POP7 (IntAct/CORUM) [PMID 14681455, 15096576, 16723659, 30454648, 33571640, 34638646]; RPP14 (IntAct/CORUM) [PMID 14681455, 15096576, 16723659, 30454648, 34638646]; RPP21 (IntAct/CORUM) [PMID 14681455, 15096576, 16723659, 30454648, 34638646]; RPP30 (IntAct/CORUM) [PMID 14681455, 15096576, 16723659, 30454648, 33571640, 34638646]; RPP38 (IntAct/CORUM) [PMID 14681455, 15096576, 16723659, 30454648, 33571640, 34638646]; RPP40 (IntAct/CORUM) [PMID 14681455, 15096576, 16723659, 30454648, 33571640, 34638646].